# mating projection membrane

Organism: Saccharomyces cerevisiae S288C
Source: Gene Ontology annotations
Aspect: cellular component
Evidence codes: IDA direct assay

The portion of the plasma membrane surrounding a mating projection, the projection formed by unicellular fungi in response to mating pheromone.

Genes annotated directly (2):
- CPP1 (cysteine-rich palmitoylated domain-containing protein CPP1): located in, IDA PMID:12514182
- NCE102 (Nce102p): located in, IDA PMID:19064668

Further genes annotated to more specific terms (4):
- DNF1 (aminophospholipid-translocating P4-type ATPase DNF1)
- DNF2 (aminophospholipid-translocating P4-type ATPase DNF2)
- DNF3 (aminophospholipid-translocating P4-type ATPase DNF3)
- STE5 (Ste5p)

Identifier: GO:0070250
Parent terms: is a cell projection membrane; part of mating projection
Child terms with annotated genes: mating projection tip membrane (4)
